Organism: Homo sapiens
Source: ChEA3 tissue library, circulatory
Content: genes co-expressed with the factor in samples of this tissue

Co-expressed genes (300):
RP11-252A24.2 INVS ZNF407 UBR2 ZNF460 CEP192 HERC1 BIRC6 RNF169 KDM5A SPTBN1 SPG11 CHD6 ERCC6L2 WDFY3 TOGARAM1 AC003989.3 TULP4 HECTD1 ACOX1 ZBED6 MKRN5P UBR5 DYRK1A WDR7
SETX TAF1 RP11-631M21.7 BLTP1 RP11-603K19.1 MIB1 ZNF160 LRIG2 DMXL1 ZNF451 PTPN4 RBSN SBF2 ZNF426 PRR14L DOP1A SMG1P5 RP11-160A9.3 DST TNKS FTH1P24 ZDBF2 DENND4C CTD-2540L5.9 OTUD7B
AP004289.1 AC003989.4 KRT18P57 CPLANE1 HECTD4 TCP11L2 MLH3 NDUFA9P1 MYO9A RP11-274B21.1 RCVRN RP11-5N19.3 ZNF805 RP11-214J9.1 ZNF417 ZNF619 COX5BP3 CDK13 ZYG11B FBXL4 NIP7P3 TAS2R12P ZNF808 TAS2R50 VPS8
SMAD4 NANOGP5 RP11-176H8.1 POFUT3 VPS13C ZXDC RAB11FIP1P1 USP9X ZNF250 KLF12 MED13 ATP6V0E1P1 ATAD2B ARFGEF1 MED13L ZZZ3 ZNF124 TASOR DISC1 KIF27 SLF2 HMBOX1 GIGYF2 CLASP1 CLASP2
ANGEL2 TBCK PDZD9 SOCS6 CIMAP1A AP004290.1 CEP295NL ALMS1 KRT18P31 CHD9 FRYL RP11-673D15.8 USP34 RP11-17E4.1 RBM22P4 CEP350 ZNF264 MAGI3 RIF1 PCCA ERVFRD-1 B3GALNT2 ANKRD36C ATE1 STAG1
RP11-311B14.1 ZNF510 RP4-728D4.3 INSL6 PTPN20 RBM15 ZNF252P RP11-169K17.2 RP11-239C9.1 AC006994.1 SBNO1 RP11-674I16.1 RP11-39E3.5 MACF1 MDN1 ZNF638 SDHAP1 THADA VPS13B DNAH1 TYRO3P MAPK6P3 NDUFA3P2 RP13-36G14.3 DUTP7
RP13-1056D16.2 PCM1 INSR ANKRD36 ZNF148 ELF2 RP11-212D19.5 UBR1 NBAS SLC60A2 NBEAL1 TEP1 CTB-20D2.1 KIDINS220 ZNF623 IFT172 TTBK2 SMG1P6 TRAPPC8 PPP6R3 RP11-486G15.1 MTMR3 RUFY3 ZNF557 MLLT10
SEPSECS USP24 RP11-445J14.1 BCAS3 AC121251.1 PTAR1 AHNAK TTC21B UBE2CP1 ZFX STAG3L5P AGO4 TRPM7 RP3-522J7.5 SMG1P1 DNAH11 MPDZ RP11-635N19.2 NBEA RP11-801G16.2 ZBTB11 RPL23AP36 ARHGEF12 ZNF543 RP11-317B17.4
SAMM50P1 CLK4 RPS3P2 RP11-767L7.2 RP4-635A23.3 HNRNPMP1 SAMD11P1 RP11-475E11.2 INPP4A RAPGEF2 OTUD4P1 OR7E13P CTD-2381F24.1 TSC1 GUSBP9 KRT8P44 ARID2 TRMT44 VPS13A VPS13D DPYSL2 ZNF555 NCOA2 HAPSTR1 RP11-123C21.3
KANSL1L SLC1A6 CRYBG3 ZSCAN29 NPHP3 GPATCH2L TAOK1 CACUL1 RLF PRDM9 MEGF11 GPR79P SMAD2 FBXO38 RAP2A SHPRH BAZ2B MORC3 RP11-124L9.1 ANKRD26 KIAA0825 XRN1 TVP23CP1 EPC2 TAS2R19
ZNF606 ANKRD36B RP11-793H13.12 ZNF780B KMT2C CICP14 RP11-289A15.1 PHB1P12 NDUFB4P6 EFCAB13 CTC-527H23.1 ZNF514 ZNF418 DNM1P47 SMG1P3 L3MBTL1 ARFGEF2 ZC3H10 CDHR5 AUH PSMD10P1 ZZEF1 TDRD3 FER KRT18P60
PHF3 PPP1R26P1 JRK HELZ DICER1 ZNF12 TBC1D5 CEP97 TAS2R31 RANBP17 MTMR4 LRCH3 GOLGA3 DPYD TBL1XR1 RP11-201O14.1 TAS2R43 SLC35F5 MYCBP2 CTD-2522E6.4 HMGN1P12 RP11-108M11.3 BRWD1 RP11-406H23.5 RP11-956A19.1

Transcription factor: ZNF236 (zinc finger protein 236)
